il10rb
Homo sapiens, Harmonizome dataset GeneRIF Biological Term Annotations

interleukin 10 receptor, beta. The protein encoded by this gene belongs to the cytokine receptor family. It is an accessory chain essential for the active interleukin 10 receptor complex. Coexpression of this and IL10RA proteins has been shown to be required for IL10-induced signal transduction. This gene and three other interferon receptor genes, IFAR2, IFNAR1, and IFNGR2, form a class II cytokine receptor gene cluster located in a small region on chromosome 21. [provided by RefSeq, Jul 2008] (NCBI Entrez Gene Database, 3588)

Set type: biological term
Association: gene-biological term associations from literature-supported statements describing functions of genes
Measurement: association by literature curation

Genes (6):
ACP7 DEPDC5 IFNLR1 IL10 IL10RA IL10RB
